# 2-cell stage conceptus (part 1 of 2)

Organism: Mus musculus
Source: Alliance of Genome Resources curated wild-type expression
Aspect: anatomical structure
Further genes annotated only to more specific terms: 375

Genes expressed here (1255):
- 2810021J22Rik: (TS02, RT-PCR) PMID:20412781
- A430033K04Rik: (TS02, RT-PCR) PMID:20412781
- Aasdhppt: (TS02, RT-PCR)
- Aatf: (TS02, RT-PCR) PMID:20412781
- Abcb1a: (TS02, RT-PCR) PMID:16458078
- Abcb1b: (TS02, RT-PCR) PMID:16458078
- Abce1: (TS02, RT-PCR) PMID:16930510
- Abcg2: (TS02, RT-PCR) PMID:16458078
- Ablim1 (actin-binding LIM protein 1): (TS02, RT-PCR) PMID:20412781
- Ablim2: (TS02, RT-PCR) PMID:20412781
- Abt1: (TS02, RT-PCR) PMID:20412781
- Abtb2: (TS02, RT-PCR) PMID:20412781
- Acin1: (TS02, RT-PCR) PMID:20412781
- Actb: (TS02, RT-PCR) PMID:15806558; (TS02, RT-PCR) PMID:15895466; 1 more
- Actl6a: (TS02, RT-PCR) PMID:27869233
- Acvr1: (TS02, RT-PCR) PMID:9303341
- Adar (adenosine deaminase, RNA-specific): (TS02, RT-PCR) PMID:23571754
- Aebp2 (AE binding protein 2): (TS02, RT-PCR) PMID:20412781
- Ago2: (TS02, RT-PCR) PMID:16943360
- Ago3: (TS02, RT-PCR) PMID:16943360
- Ago4: (TS02, RT-PCR) PMID:16943360
- Ahctf1: (TS02, RT-PCR) PMID:20412781
- Ahr: (TS02, RT-PCR) PMID:20412781
- Aicda: (TS02, RT-PCR) PMID:24670652
- Aire: (TS02, RT-PCR) PMID:20404099
- Ajuba: (TS02, RT-PCR) PMID:20412781
- Akap3: (TS02, RT-PCR) PMID:27869233
- Akt1: (TS02, RT-PCR) PMID:24209762; (TS02, RT-PCR) PMID:17634444; 1 more
- Akt2: (TS02, RT-PCR) PMID:17634444
- Akt3: (TS02, RT-PCR) PMID:17634444
- Alpl: (TS02, RT-PCR) PMID:2133555
- Alppl2: (TS02, RT-PCR) PMID:2133555
- Amfr: (TS02, RT-PCR) PMID:19539053
- Ampd3 (adenosine monophosphate deaminase 3): (TS02, RT-PCR) PMID:16964442
- Ankfy1 (ankyrin repeat and FYVE domain containing 1): (TS02, RT-PCR) PMID:20412781
- Ankrd7: (TS02, RT-PCR) PMID:27869233
- Anp32b: (TS02, RT-PCR) PMID:37669129
- Apbb2: (TS02, RT-PCR) PMID:16964442
- Apex1: (TS02, RT-PCR) PMID:18784354
- Apobec1: (TS02, RT-PCR) PMID:24670652
- Aqp1: (TS02, RT-PCR) PMID:11066060
- Aqp3: (TS02, RT-PCR) PMID:11066060
- Aqp5: (TS02, RT-PCR) PMID:11066060
- Aqp6 (aquaporin 6): (TS02, RT-PCR) PMID:11066060
- Aqp7: (TS02, RT-PCR) PMID:11066060
- Aqp9: (TS02, RT-PCR) PMID:11066060
- Arfgap2: (TS02, RT-PCR) PMID:20412781
- Arhgdig: (TS02, RT-PCR) PMID:27869233
- Arid1a: (TS02, RT-PCR) PMID:20412781
- Arid2: (TS02, RT-PCR) PMID:20412781
- Arid3a: (TS02, RT-PCR) PMID:20412781
- Arid5b: (TS02, RT-PCR) PMID:20412781
- Arnt: (TS02, RT-PCR) PMID:20412781
- Artn: (TS02, RT-PCR) PMID:19580811
- Asap1: (TS02, RT-PCR) PMID:16964442
- Ascl2: (TS02, RT-PCR) PMID:9622625
- Asf1b: (TS02, RT-PCR) PMID:27869233
- Ash1l: (TS02, RT-PCR) PMID:20412781
- Astl: (TS02, RT-PCR) PMID:15087446
- Atad2 (ATPase family, AAA domain containing 2): (TS02, RT-PCR) PMID:20412781
- Atf1: (TS02, RT-PCR) PMID:20412781
- Atf2 (activating transcription factor 2): (TS02, RT-PCR) PMID:20412781
- Atf4: (TS02, RT-PCR) PMID:20412781
- Atf6b (activating transcription factor 6 beta): (TS02, RT-PCR) PMID:20412781
- Atf7: (TS02, RT-PCR) PMID:20412781
- Atm (ataxia telangiectasia mutated): (TS02, western) PMID:21593482
- Atp1a3: (TS02, RT-PCR) PMID:10837135
- Atp1b1: (TS02, RT-PCR)
- Atp1b2: (TS02, RT-PCR) PMID:10837135
- Atp1b3: (TS02, RT-PCR) PMID:10837135
- Atp2b1 (ATPase, Ca++ transporting, plasma membrane 1): (TS02, RT-PCR)
- Atp5if1: (TS02, RT-PCR) PMID:16930510
- Atp5mc1: (TS02, RT-PCR) PMID:16930510
- Atp6v0a2: (TS02, RT-PCR) PMID:16964442
- Atr: (TS02, western) PMID:21593482
- Atxn1: (TS02, RT-PCR) PMID:20412781
- Aurkb: (TS02, RT-PCR) PMID:28434146
- Aurkc (aurora kinase C): (TS02, RT-PCR) PMID:28434146
- Axin1: (TS02, RT-PCR) PMID:22071115
- B2m: (TS02, RT-PCR) PMID:9764360
- Bach1: (TS02, RT-PCR) PMID:20412781
- Bach2: (TS02, RT-PCR) PMID:20412781
- Bad: (TS02, northern) PMID:9771644
- Bak1: (TS02, RT-PCR) PMID:10377054
- Bax: (TS02, RT-PCR) PMID:9723184; (TS02, RT-PCR) PMID:10377054; 1 more
- Baz1a: (TS02, RT-PCR) PMID:20412781
- Baz1b: (TS02, RT-PCR) PMID:20412781
- Baz2a: (TS02, RT-PCR) PMID:20412781
- Bcas2: (TS02, RT-PCR) PMID:26428007; (TS02, western) PMID:26428007
- Bcl2: (TS02, northern) PMID:9771644; (TS02, RT-PCR) PMID:21248291; 2 more
- Bcl2l1: (TS02, northern) PMID:9771644; (TS02, RT-PCR) PMID:10377054; 2 more
- Bcl2l10: (TS02, RT-PCR) PMID:19439730; (TS02, RT-PCR) PMID:36341977
- Bcl2l2: (TS02, RT-PCR) PMID:10377054; (TS02, northern) PMID:9771644
- Bcor (BCL6 interacting corepressor): (TS02, RT-PCR) PMID:27869233
- Bhlhe40: (TS02, RT-PCR) PMID:20412781
- Bhmt: (TS02, RT-PCR) PMID:22847001
- Bmal1: (TS02, RT-PCR) PMID:19020302; (TS02, RT-PCR) PMID:20412781
- Bmal2: (TS02, RT-PCR) PMID:20412781
- Bmi1 (Bmi1 proto-oncogene, polycomb ring finger): (TS02, RT-PCR) PMID:24670652
- Bmp15: (TS02, RT-PCR) PMID:35104175
- Bmp2k: (TS02, RT-PCR) PMID:16964442
- Bmpr1b: (TS02, RT-PCR) PMID:9303341
- Bmpr2 (bone morphogenetic protein receptor type 2): (TS02, RT-PCR) PMID:9303341
- Bnc2: (TS02, RT-PCR) PMID:20412781
- Bpgm: (TS02, RT-PCR) PMID:30482269
- Bptf: (TS02, RT-PCR) PMID:20412781
- Brd2: (TS02, RT-PCR) PMID:20412781
- Brd3: (TS02, RT-PCR) PMID:20412781
- Brd4: (TS02, RT-PCR) PMID:20412781
- Brd7 (bromodomain containing 7): (TS02, RT-PCR) PMID:20412781
- Brd8 (bromodomain containing 8): (TS02, RT-PCR) PMID:20412781
- Brdt: (TS02, RT-PCR) PMID:20412781
- Brpf1: (TS02, RT-PCR) PMID:20412781
- Bscl2: (TS02, RT-PCR) PMID:16964442
- Bsg: (TS02, RT-PCR) PMID:12056458; (TS02, western) PMID:18385447
- Btbd18: (TS02, RT-PCR) PMID:28292424
- Btbd7: (TS02, RT-PCR) PMID:20412781
- Btbd9: (TS02, RT-PCR) PMID:20412781
- Bysl: (TS02, RT-PCR) PMID:17242206
- Bzw1: (TS02, western) PMID:36333315; (TS02, RT-PCR) PMID:36333315
- Bzw2: (TS02, RT-PCR) PMID:36333315
- C2cd3: (TS02, RT-PCR) PMID:16964442
- Cab39: (TS02, RT-PCR) PMID:8418809
- Calcr: (TS02, RT-PCR) PMID:9753683
- Camta1: (TS02, RT-PCR) PMID:19539053
- Carm1: (TS02, RT-PCR) PMID:17215844
- Casp12: (TS02, RT-PCR) PMID:10377054
- Casp2: (TS02, RT-PCR) PMID:10377054
- Casp3: (TS02, RT-PCR) PMID:10377054
- Casp6: (TS02, RT-PCR) PMID:10377054
- Cbfa2t3: (TS02, RT-PCR) PMID:38786074
- Cbx2: (TS02, RT-PCR) PMID:20412781
- Ccar1 (cell division cycle and apoptosis regulator 1): (TS02, western) PMID:31406667; (TS02, RT-PCR) PMID:20412781; 1 more
- Ccdc24: (TS02, RT-PCR) PMID:27869233
- Ccdc62: (TS02, RT-PCR) PMID:27869233
- Ccm2: (TS02, RT-PCR) PMID:17214902
- Ccna2: (TS02, RT-PCR) PMID:10864467; (TS02, RT-PCR) PMID:35104175; 1 more
- Ccnb1: (TS02, RT-PCR) PMID:30302808
- Ccndbp1: (TS02, RT-PCR) PMID:9186056
- Ccne1: (TS02, RT-PCR) PMID:21519154
- Cd320: (TS02, RT-PCR) PMID:37669129
- Cdc20: (TS02, western) PMID:16456547
- Cdc25c: (TS02, RT-PCR) PMID:22071115
- Cdc42: (TS02, RT-PCR) PMID:14516655; (TS02, RT-PCR) PMID:17154294
- Cdc5l: (TS02, RT-PCR) PMID:20412781
- Cdh1: (TS02, RT-PCR) PMID:12799076; (TS02, western) PMID:1638988
- Cdk1: (TS02, western) PMID:16456547; (TS02, western) PMID:18321792
- Cdkn1a: (TS02, RT-PCR) PMID:32253738
- Cdkn2d: (TS02, RT-PCR) PMID:22071115
- Cdx2: (TS02, RT-PCR) PMID:23353788; (TS02, RT-PCR) PMID:17242206
- Ceacam1: (TS02, RT-PCR) PMID:15282163
- Cebpa: (TS02, RT-PCR) PMID:20412781
- Cers5: (TS02, RT-PCR) PMID:20412781
- Cgn: (TS02, western) PMID:8325239
- Chd1: (TS02, RT-PCR) PMID:26092847
- Chd3: (TS02, RT-PCR) PMID:20412781
- Chdh (choline dehydrogenase): (TS02, western) PMID:28663368
- Chek1: (TS02, RT-PCR) PMID:15282163
- Cic: (TS02, RT-PCR) PMID:20412781
- Cited1 (Cbp/p300-interacting transactivator with Glu/Asp-rich carboxy-terminal domain 1): (TS02, RT-PCR) PMID:20412781
- Cited2: (TS02, RT-PCR) PMID:20412781
- Cited4: (TS02, RT-PCR) PMID:20412781
- Ciz1 (CDKN1A interacting zinc finger protein 1): (TS02, RT-PCR) PMID:20412781
- Clasp2: (TS02, western) PMID:16123238
- Clcn1: (TS02, RT-PCR) PMID:23115349
- Clcn2: (TS02, RT-PCR) PMID:23115349
- Clcn3: (TS02, RT-PCR) PMID:23115349
- Clcn4: (TS02, RT-PCR) PMID:23115349
- Clcn5: (TS02, RT-PCR) PMID:23115349
- Clcn6: (TS02, RT-PCR) PMID:23115349
- Clcn7: (TS02, RT-PCR) PMID:23115349
- Clcnka: (TS02, RT-PCR) PMID:23115349
- Clcnkb: (TS02, RT-PCR) PMID:23115349
- Clock: (TS02, RT-PCR) PMID:20412781; (TS02, RT-PCR) PMID:19020302
- Cnih1: (TS02, RT-PCR) PMID:10022955
- Cnot2: (TS02, RT-PCR) PMID:20412781
- Cnot6: (TS02, RT-PCR) PMID:30478191
- Cnot6l: (TS02, RT-PCR) PMID:30478191
- Cnot7: (TS02, RT-PCR) PMID:38786074
- Coprs: (TS02, RT-PCR) PMID:27869233
- Cops8: (TS02, RT-PCR) PMID:14636993
- Cox5a: (TS02, RT-PCR) PMID:16291927
- Cox5b: (TS02, RT-PCR) PMID:16291927
- Cox6b1: (TS02, RT-PCR) PMID:16291927
- Coxfa4l2: (TS02, RT-PCR) PMID:30482269
- Cpe: (TS02, western) PMID:16163737; (TS02, RT-PCR) PMID:16163737
- Cpeb2: (TS02, RT-PCR) PMID:35133290; (TS02, immunohistochemistry) PMID:35133290
- Cpeb3: (TS02, western) PMID:38786074
- Cphx1: (TS02, RT-PCR) PMID:16596637; (TS02, RT-PCR) PMID:20412781
- Cpsf4: (TS02, RT-PCR) PMID:20412781
- Cpt2: (TS02, RT-PCR) PMID:15237209
- Crb1: (TS02, RT-PCR) PMID:29155075
- Crb2: (TS02, RT-PCR) PMID:29155075
- Crb3 (crumbs family member 3): (TS02, RT-PCR) PMID:29155075
- Creb3: (TS02, RT-PCR) PMID:20412781
- Creb3l2: (TS02, RT-PCR) PMID:20412781
- Creb3l4: (TS02, RT-PCR) PMID:20412781
- Crip2: (TS02, RT-PCR) PMID:20412781
- Crxos: (TS02, RT-PCR) PMID:27869233
- Cry1: (TS02, RT-PCR) PMID:19020302
- Cryl1: (TS02, RT-PCR) PMID:16964442
- Csf2ra (colony stimulating factor 2 receptor, alpha, low-affinity (granulocyte-macrophage)): (TS02, RT-PCR) PMID:11259269
- Ctcf: (TS02, RT-PCR) PMID:20412781
- Ctdsp1: (TS02, RT-PCR) PMID:20412781
- Ctdsp2: (TS02, RT-PCR) PMID:20412781
- Ctnnb1: (TS02, RT-PCR) PMID:20412781; (TS02, RT-PCR) PMID:18351675
- Cux1: (TS02, RT-PCR) PMID:20412781
- Cux2: (TS02, RT-PCR) PMID:20412781
- Cxadr: (TS02, RT-PCR) PMID:27226313
- Cxxc1 (CXXC finger protein 1): (TS02, RT-PCR) PMID:20412781
- Cyp19a1: (TS02, RT-PCR) PMID:16964442
- Daam1: (TS02, RT-PCR) PMID:18351675
- Dbf4: (TS02, RT-PCR) PMID:20412781
- Dbi: (TS02, RT-PCR) PMID:20559753
- Dbr1: (TS02, RT-PCR)
- Dck: (TS02, RT-PCR) PMID:27869233
- Dctn2 (dynactin 2): (TS02, western) PMID:16123238
- Dcun1d4: (TS02, RT-PCR) PMID:20412781
- Dcun1d5: (TS02, RT-PCR) PMID:20412781
- Ddx21: (TS02, RT-PCR) PMID:31406667; (TS02, western) PMID:31406667
- Deaf1: (TS02, RT-PCR) PMID:20412781
- Dek: (TS02, RT-PCR) PMID:20412781
- Diablo: (TS02, RT-PCR) PMID:15709158
- Dido1: (TS02, RT-PCR) PMID:20412781
- Dipk1b: (TS02, RT-PCR) PMID:16964442
- Dkk3: (TS02, RT-PCR) PMID:18351675
- Dll1: (TS02, RT-PCR) PMID:20412781
- Dmtf1: (TS02, RT-PCR) PMID:20412781
- Dnmt1: (TS02, RT-PCR) PMID:30140294; (TS02, RT-PCR) PMID:15634679; 2 more
- Dnmt3a (DNA methyltransferase 3A): (TS02, RT-PCR) PMID:15634679; (TS02, RT-PCR) PMID:15919778; 2 more
- Dnmt3b: (TS02, RT-PCR) PMID:18784354; (TS02, RT-PCR) PMID:15919778; 1 more
- Dnmt3l: (TS02, RT-PCR) PMID:26417043; (TS02, RT-PCR) PMID:23293288; 1 more
- Dnttip2 (deoxynucleotidyltransferase, terminal, interacting protein 2): (TS02, RT-PCR) PMID:31406667
- Dop1b: (TS02, RT-PCR) PMID:20412781
- Dpf2: (TS02, RT-PCR) PMID:20412781
- Dpf3: (TS02, RT-PCR) PMID:20412781
- Dpm1: (TS02, RT-PCR) PMID:20412781
- Dppa3: (TS02, RT-PCR) PMID:21321204; (TS02, RT-PCR) PMID:37669129
- Dppa5a: (TS02, RT-PCR) PMID:12466296; (TS02, RT-PCR) PMID:8123591
- Dr1: (TS02, RT-PCR) PMID:20412781
- Drap1: (TS02, RT-PCR) PMID:20412781
- Dsc2: (TS02, RT-PCR) PMID:7536656
- Dtl: (TS02, RT-PCR) PMID:17107960; (TS02, RT-PCR) PMID:28818995
- Duxbl1: (TS02, RT-PCR) PMID:20412781
- Dvl1 (dishevelled segment polarity protein 1): (TS02, RT-PCR) PMID:18351675
- Dvl2: (TS02, RT-PCR) PMID:18351675
- Dvl3: (TS02, RT-PCR) PMID:18351675
- Dynll1: (TS02, RT-PCR) PMID:15919778
- Dzip1: (TS02, RT-PCR) PMID:20412781
- E2f1 (E2F transcription factor 1): (TS02, RT-PCR) PMID:20412781; (TS02, RT-PCR) PMID:21519154
- E2f2: (TS02, RT-PCR) PMID:20412781
- E2f4 (E2F transcription factor 4): (TS02, RT-PCR) PMID:20412781
- E2f5: (TS02, RT-PCR) PMID:20412781
- Ebf1: (TS02, RT-PCR) PMID:20412781
- Eef1g: (TS02, RT-PCR) PMID:16930510
- Egfr (epidermal growth factor receptor): (TS02, RT-PCR) PMID:15306553
- Egr1: (TS02, RT-PCR) PMID:20412781
- Ehf: (TS02, RT-PCR) PMID:20412781; (TS02, RT-PCR) PMID:16964442
- Eif1a: (TS02, RT-PCR) PMID:38786074; (TS02, RT-PCR) PMID:9746750; 2 more
- Eif2b2 (eukaryotic translation initiation factor 2B, subunit 2 beta): (TS02, RT-PCR) PMID:20412781
- Eif2s1: (TS02, western) PMID:18996085; (TS02, RT-PCR) PMID:9746750
- Eif3h: (TS02, RT-PCR) PMID:20412781
- Eif4a2: (TS02, RT-PCR) PMID:9746750
- Eif4e: (TS02, RT-PCR) PMID:9746750
- Eif4e1b: (TS02, RT-PCR) PMID:17015433
- Eif4ebp1: (TS02, western) PMID:33052068
- Eif5: (TS02, RT-PCR) PMID:9746750
- Elavl2: (TS02, RT-PCR) PMID:19539053
- Elf1: (TS02, RT-PCR) PMID:20412781
- Elf3: (TS02, RT-PCR) PMID:20412781
- Elk1: (TS02, RT-PCR) PMID:20412781
- Elovl6: (TS02, RT-PCR) PMID:30482269
- Eomes: (TS02, western) PMID:15880683
- Ep300: (TS02, RT-PCR) PMID:39080296
- Epas1: (TS02, RT-PCR) PMID:20412781
- Erbb4: (TS02, RT-PCR) PMID:15306553
- Erf: (TS02, RT-PCR) PMID:20412781
- Eri1: (TS02, RT-PCR) PMID:20412781
- Erv4: (TS02, RT-PCR) PMID:21479251
- Esr1: (TS02, RT-PCR) PMID:1472372; (TS02, RT-PCR) PMID:10426580; 1 more
- Esr2: (TS02, RT-PCR) PMID:10426580
- Esrrb: (TS02, RT-PCR) PMID:24670652; (TS02, RT-PCR) PMID:20412781
- Ets2: (TS02, RT-PCR) PMID:20412781
- Etv5: (TS02, RT-PCR) PMID:20412781
- Etv6: (TS02, RT-PCR) PMID:20412781
- Exoc2: (TS02, RT-PCR) PMID:20412781
- Exosc10: (TS02, RT-PCR) PMID:34965385; (TS02, immunohistochemistry) PMID:34965385
- Exosc8: (TS02, RT-PCR) PMID:37669129
- Faf1: (TS02, RT-PCR) PMID:28630100; (TS02, western) PMID:28630100
- Fbl: (TS02, western) PMID:31406667; (TS02, RT-PCR) PMID:31406667
- Fbll1: (TS02, RT-PCR) PMID:27869233
- Fbxl19: (TS02, RT-PCR) PMID:20412781
- Fbxo43: (TS02, western) PMID:16456547; (TS02, RT-PCR) PMID:16456547
- Fbxo5: (TS02, western) PMID:16456547; (TS02, RT-PCR) PMID:16456547
- Fcgrt: (TS02, RT-PCR) PMID:10836253
- Fgf10: (TS02, RT-PCR) PMID:16470835
- Fgf17: (TS02, RT-PCR) PMID:16470835
- Fgf18: (TS02, RT-PCR) PMID:16470835
- Fgf22: (TS02, RT-PCR) PMID:16470835
- Fgf8: (TS02, RT-PCR) PMID:16470835
- Fgfr2: (TS02, RT-PCR) PMID:10415357; (TS02, RT-PCR) PMID:35104175
- Fiz1: (TS02, RT-PCR) PMID:20412781
- Folr1: (TS02, western) PMID:27122634; (TS02, RT-PCR) PMID:23904512; 1 more
- Fos: (TS02, RT-PCR) PMID:21248291
- Foxj2: (TS02, RT-PCR) PMID:20412781
- Foxj3: (TS02, RT-PCR) PMID:20412781
- Foxk1: (TS02, RT-PCR) PMID:20412781
- Foxm1: (TS02, RT-PCR) PMID:20412781
- Foxn2: (TS02, RT-PCR) PMID:20412781
- Foxo1: (TS02, RT-PCR) PMID:20412781
- Foxp1: (TS02, RT-PCR) PMID:20412781
- Fshr: (TS02, RT-PCR) PMID:11226072
- Fst: (TS02, RT-PCR) PMID:7848838
- Fthl17b: (TS02, RT-PCR) PMID:20185572
- Fthl17d: (TS02, RT-PCR) PMID:20185572
- Fthl17e: (TS02, RT-PCR) PMID:20185572
- Fthl17f: (TS02, RT-PCR) PMID:20185572
- Furin: (TS02, RT-PCR) PMID:16163737
- Fxr1: (TS02, RT-PCR) PMID:16930510
- Fyco1: (TS02, RT-PCR) PMID:9136115
- Fyttd1: (TS02, RT-PCR) PMID:31406667
- Fzd1: (TS02, RT-PCR) PMID:18351675
- Fzd10: (TS02, RT-PCR) PMID:18351675
- Fzd2: (TS02, RT-PCR) PMID:18351675
- Fzd3: (TS02, RT-PCR) PMID:18351675
- Fzd4: (TS02, RT-PCR) PMID:18351675
- Fzd5: (TS02, RT-PCR) PMID:18351675
- Fzd6: (TS02, RT-PCR) PMID:18351675
- Fzd7: (TS02, RT-PCR) PMID:18351675
- Fzd8: (TS02, RT-PCR) PMID:18351675
- Fzd9: (TS02, RT-PCR) PMID:18351675
- Fzr1: (TS02, western) PMID:16456547
- Gabpa: (TS02, RT-PCR) PMID:27869233; (TS02, RT-PCR) PMID:20412781
- Gadd45gip1 (growth arrest and DNA-damage-inducible, gamma interacting protein 1): (TS02, RT-PCR) PMID:18200042
- Gapdh: (TS02, RT-PCR) PMID:15806558; (TS02, RT-PCR) PMID:15895466; 2 more
- Gars1: (TS02, RT-PCR) PMID:16930510
- Gata1 (GATA binding protein 1): (TS02, RT-PCR) PMID:20412781
- Gata4: (TS02, RT-PCR) PMID:20412781
- Gata6: (TS02, RT-PCR) PMID:26996597
- Gata6os: (TS02, RT-PCR) PMID:26996597
- Gatad2b: (TS02, RT-PCR) PMID:20412781
- Gbx2: (TS02, RT-PCR) PMID:20412781
- Gcm2: (TS02, RT-PCR) PMID:20412781
- Gdf9: (TS02, RT-PCR) PMID:35104175
- Gfra3: (TS02, RT-PCR) PMID:19580811
- Ggn: (TS02, RT-PCR) PMID:23451117
- Ghr (growth hormone receptor): (TS02, RT-PCR) PMID:9144201
- Gja1 (gap junction protein, alpha 1): (TS02, RT-PCR) PMID:8631157
- Gja5: (TS02, RT-PCR) PMID:8631157
- Gjb3: (TS02, RT-PCR) PMID:8631157
- Gjb4: (TS02, RT-PCR) PMID:8631157
- Gjc1: (TS02, RT-PCR) PMID:8631157
- Gli3: (TS02, RT-PCR) PMID:20412781
- Glis1: (TS02, RT-PCR) PMID:21654807; (TS02, RT-PCR) PMID:20412781
- Glis2: (TS02, RT-PCR) PMID:20412781
- Gls: (TS02, RT-PCR) PMID:9170104
- Glyr1: (TS02, RT-PCR) PMID:20412781
- Gm45011: (TS02, northern) PMID:30550787; (TS02, RT-PCR) PMID:30550787
- Gmeb1 (glucocorticoid modulatory element binding protein 1): (TS02, RT-PCR) PMID:20412781
- Gna11: (TS02, RT-PCR) PMID:8858601
- Gna12: (TS02, RT-PCR) PMID:8858601
- Gna13: (TS02, RT-PCR) PMID:8858601
- Gna14: (TS02, RT-PCR) PMID:8858601
- Gnai1: (TS02, RT-PCR) PMID:8858601
- Gnai2: (TS02, RT-PCR) PMID:8858601
- Gnai3: (TS02, RT-PCR) PMID:8858601
- Gnao1: (TS02, RT-PCR) PMID:8858601
- Gnaq: (TS02, RT-PCR) PMID:8858601
- Gnas: (TS02, RT-PCR) PMID:8858601
- Gnat2: (TS02, RT-PCR) PMID:8858601
- Gnaz (guanine nucleotide binding protein, alpha z subunit): (TS02, RT-PCR) PMID:8858601
- Gnb1: (TS02, RT-PCR) PMID:8858601
- Gnb2: (TS02, RT-PCR) PMID:8858601
- Gnb4: (TS02, RT-PCR) PMID:8858601
- Gnb5: (TS02, RT-PCR) PMID:8858601
- Gng2: (TS02, RT-PCR) PMID:8858601
- Gng3: (TS02, RT-PCR) PMID:8858601
- Gng5: (TS02, RT-PCR) PMID:8858601
- Gng7: (TS02, RT-PCR) PMID:8858601
- Gpr68 (G protein-coupled receptor 68): (TS02, RT-PCR) PMID:26160904
- Grhl1: (TS02, RT-PCR) PMID:20412781
- Grhl2: (TS02, RT-PCR) PMID:20412781
- Grn: (TS02, RT-PCR) PMID:10625564
- Gsc: (TS02, RT-PCR) PMID:20412781
- Gsk3a: (TS02, western) PMID:16941690
- Gsk3b: (TS02, western) PMID:16941690; (TS02, RT-PCR) PMID:24209762
- Gtf2a1: (TS02, RT-PCR) PMID:20412781
- Gtf2e1: (TS02, RT-PCR) PMID:20412781
- Gtf2h2: (TS02, RT-PCR) PMID:20412781
- Gtf2i: (TS02, RT-PCR) PMID:20412781; (TS02, RT-PCR) PMID:31406667
- Gtf3a: (TS02, RT-PCR) PMID:20412781
- Gtf3c5: (TS02, RT-PCR) PMID:20412781
- Gzmg (granzyme G): (TS02, RT-PCR) PMID:20704734
- H1f0: (TS02, RT-PCR) PMID:9499577
- H1f2 (H1.2 linker histone, cluster member): (TS02, RT-PCR) PMID:9499577
- H1f3: (TS02, RT-PCR) PMID:9499577
- H1f4: (TS02, RT-PCR) PMID:38786074; (TS02, RT-PCR) PMID:9499577
- H1f8: (TS02, RT-PCR) PMID:11171391; (TS02, RT-PCR) PMID:35104175; 1 more
- H2-D1: (TS02, RT-PCR) PMID:9764360
- H2-Q7: (TS02, RT-PCR) PMID:9746747
- H2-Q9: (TS02, RT-PCR) PMID:9746747
- H2ax: (TS02, RT-PCR) PMID:35104175
- H2az1: (TS02, RT-PCR) PMID:23904512; (TS02, RT-PCR) PMID:23677982; 2 more
- H3f3a (H3.3 histone A): (TS02, RT-PCR) PMID:18784354
- Hand1: (TS02, RT-PCR) PMID:20412781
- Hba-a1: (TS02, RT-PCR) PMID:30482269
- Hbb: (TS02, RT-PCR) PMID:30482269
- Hbp1: (TS02, RT-PCR) PMID:20412781
- Hcfc1: (TS02, RT-PCR) PMID:27869233
- Hdac1: (TS02, RT-PCR) PMID:15919778; (TS02, RT-PCR) PMID:31356635
- Hes6: (TS02, RT-PCR) PMID:20412781
- Hesx1 (homeobox gene expressed in ES cells): (TS02, RT-PCR) PMID:20412781
- Hey1: (TS02, RT-PCR) PMID:20412781
- Hhex: (TS02, RT-PCR) PMID:20412781
- Hif1a: (TS02, RT-PCR) PMID:20412781
- Hinfp: (TS02, RT-PCR) PMID:20412781
- Hivep1: (TS02, RT-PCR) PMID:20412781
- Hltf: (TS02, RT-PCR) PMID:20412781
- Hmbox1: (TS02, RT-PCR) PMID:20412781
- Hmg20a: (TS02, RT-PCR) PMID:20412781
- Hmg20b: (TS02, RT-PCR) PMID:20412781
- Hmga1: (TS02, RT-PCR) PMID:20412781
- Hmga2: (TS02, RT-PCR) PMID:20412781
- Hmgb1: (TS02, RT-PCR) PMID:9767109; (TS02, RT-PCR) PMID:20412781; 1 more
- Hmgb3: (TS02, RT-PCR) PMID:37669129
- Hmgn5: (TS02, RT-PCR) PMID:20412781
- Hmgxb3: (TS02, RT-PCR) PMID:20412781
- Hmgxb4: (TS02, RT-PCR) PMID:20412781
- Hmox1: (TS02, RT-PCR) PMID:15919778
- Hnrnpl: (TS02, RT-PCR) PMID:31406667; (TS02, RT-PCR) PMID:37148985
- Hnrnpm: (TS02, RT-PCR) PMID:31406667
- Hp: (TS02, RT-PCR) PMID:30482269
- Hpn: (TS02, RT-PCR) PMID:9395459
- Hprt1: (TS02, RT-PCR) PMID:35104175
- Hsf1: (TS02, RT-PCR) PMID:24670652; (TS02, RT-PCR) PMID:20412781
- Hspa1b: (TS02, RT-PCR) PMID:12466296
- Hspa4l: (TS02, RT-PCR) PMID:16964442
- Hspa8: (TS02, RT-PCR) PMID:2010034
- Hspa9: (TS02, RT-PCR) PMID:37669129
- Hspb1: (TS02, RT-PCR) PMID:11774370
- Hspbap1: (TS02, RT-PCR) PMID:20412781
- Hspe1: (TS02, western)
- Ibtk (inhibitor of Bruton agammaglobulinemia tyrosine kinase): (TS02, RT-PCR) PMID:20412781
- Igf2: (TS02, RT-PCR) PMID:1317321
- Igf2bp2: (TS02, western) PMID:31406667; (TS02, RT-PCR) PMID:31406667
- Igf2r: (TS02, RT-PCR) PMID:1317321
- Ikbkg: (TS02, RT-PCR) PMID:20412781
- Ikzf2: (TS02, RT-PCR) PMID:20412781
- Ikzf5: (TS02, RT-PCR) PMID:20412781
- Il1a: (TS02, RT-PCR) PMID:15232066
- Il1b: (TS02, RT-PCR) PMID:8953518
- Ilf2: (TS02, western) PMID:31406667; (TS02, RT-PCR) PMID:31406667
- Ing1: (TS02, RT-PCR) PMID:20412781
- Ing2: (TS02, RT-PCR) PMID:20412781
- Ing3 (inhibitor of growth family, member 3): (TS02, RT-PCR) PMID:20412781
- Ing4: (TS02, RT-PCR) PMID:20412781
- Ing5: (TS02, RT-PCR) PMID:20412781
- Ints12 (integrator complex subunit 12): (TS02, RT-PCR) PMID:20412781
- Iqgap1 (IQ motif containing GTPase activating protein 1): (TS02, RT-PCR) PMID:14516655
- Iqgap2: (TS02, RT-PCR) PMID:14516655
- Irf1: (TS02, RT-PCR) PMID:20412781
- Irf3: (TS02, RT-PCR) PMID:20412781
- Irf8: (TS02, RT-PCR) PMID:20412781
- Isl2: (TS02, RT-PCR) PMID:20412781
- Isyna1: (TS02, RT-PCR) PMID:16930510
- Itgae: (TS02, RT-PCR) PMID:27869233
- Iws1: (TS02, RT-PCR) PMID:30846735
- Jade1: (TS02, RT-PCR) PMID:20412781
- Jarid2: (TS02, RT-PCR) PMID:20412781
- Jazf1: (TS02, RT-PCR) PMID:20412781
- Jmjd4: (TS02, RT-PCR) PMID:20412781
- Jmjd6: (TS02, RT-PCR) PMID:20412781
- Kat2a: (TS02, RT-PCR) PMID:20412781
- Kat2b: (TS02, RT-PCR) PMID:20412781
- Kat6b: (TS02, RT-PCR) PMID:20412781
- Kat7: (TS02, RT-PCR) PMID:20412781
- Kcmf1: (TS02, RT-PCR) PMID:20412781
- Kcnh2: (TS02, RT-PCR) PMID:14668215
- Kcnk10: (TS02, RT-PCR) PMID:22419831
- Kcnk2: (TS02, RT-PCR) PMID:22419831
- Kcnk3: (TS02, RT-PCR) PMID:22419831
- Kcnk4: (TS02, RT-PCR) PMID:22419831
- Kcnk9: (TS02, RT-PCR) PMID:22419831
- Kcnn3: (TS02, RT-PCR) PMID:22416006; (TS02, western) PMID:22416006
- Kdm3b: (TS02, RT-PCR) PMID:20412781
- Kdm4a: (TS02, RT-PCR) PMID:19696013; (TS02, RT-PCR) PMID:20412781
- Kdm4b (lysine (K)-specific demethylase 4B): (TS02, RT-PCR) PMID:19696013; (TS02, RT-PCR) PMID:20412781
- Kdm4c: (TS02, RT-PCR) PMID:20412781; (TS02, RT-PCR) PMID:19696013
- Kdm5a: (TS02, RT-PCR) PMID:20412781
- Kdm5b: (TS02, RT-PCR) PMID:20412781
- Kdm5c: (TS02, RT-PCR) PMID:20412781
- Kdm6a: (TS02, RT-PCR) PMID:20412781
- Kdm8: (TS02, RT-PCR) PMID:20412781
- Khdc1a: (TS02, RT-PCR) PMID:20668163; (TS02, western) PMID:20668163
- Khdc1b: (TS02, RT-PCR) PMID:20668163
- Khdc3: (TS02, western) PMID:18057100
- Khdrbs1: (TS02, western) PMID:18321792
- Kif3a: (TS02, RT-PCR) PMID:21909995
- Kif3b: (TS02, RT-PCR) PMID:21909995
- Klf10: (TS02, RT-PCR) PMID:20412781
- Klf11: (TS02, RT-PCR) PMID:20412781
- Klf13: (TS02, RT-PCR) PMID:20412781
- Klf16: (TS02, RT-PCR) PMID:20412781
- Klf17: (TS02, RT-PCR) PMID:20412781
- Klf2: (TS02, RT-PCR) PMID:20412781
- Klf3: (TS02, RT-PCR) PMID:20412781
- Klf4: (TS02, RT-PCR) PMID:20412781
- Klf5: (TS02, RT-PCR) PMID:20412781; (TS02, RT-PCR) PMID:18983969
- Klf7: (TS02, RT-PCR) PMID:20412781
- Klf8: (TS02, RT-PCR) PMID:20412781
- Klf9 (Kruppel-like transcription factor 9): (TS02, RT-PCR) PMID:20412781
- Klhl42: (TS02, RT-PCR) PMID:20412781
- Klk1: (TS02, RT-PCR) PMID:10456837
- Klk1b21: (TS02, RT-PCR) PMID:10456837
- Klk1b3 (kallikrein 1-related peptidase b3): (TS02, RT-PCR) PMID:10456837
- Klk1b9: (TS02, RT-PCR) PMID:10456837
- Kpna1: (TS02, RT-PCR) PMID:21479251
- Kpna2: (TS02, RT-PCR) PMID:21479251
- Kpna3: (TS02, RT-PCR) PMID:21479251
- Kpna4: (TS02, RT-PCR) PMID:21479251
- Kpna6: (TS02, RT-PCR) PMID:21479251
- Kpna7: (TS02, RT-PCR) PMID:21479251
- Lamb1: (TS02, RT-PCR) PMID:8722691
- Lats1: (TS02, RT-PCR) PMID:19289085
- Lats2: (TS02, RT-PCR) PMID:19289085
- Lcor: (TS02, RT-PCR) PMID:20412781
- Ldb1: (TS02, RT-PCR) PMID:20412781
- Ldhb: (TS02, RT-PCR) PMID:35104175
- Ldlr: (TS02, RT-PCR) PMID:18351675
- Lef1: (TS02, RT-PCR) PMID:18351675
- Lep (leptin): (TS02, immunohistochemistry) PMID:9464852
- Lepr: (TS02, RT-PCR) PMID:35104175
- Lhcgr: (TS02, RT-PCR) PMID:11226072
- Lhx8: (TS02, RT-PCR) PMID:20412781
- Lig1: (TS02, RT-PCR) PMID:18784354
- Lig3: (TS02, RT-PCR) PMID:18784354
- Limd1: (TS02, RT-PCR) PMID:20412781
- Limk1: (TS02, RT-PCR) PMID:20412781
- Limk2: (TS02, RT-PCR) PMID:20412781
- Lims1 (LIM and senescent cell antigen-like domains 1): (TS02, RT-PCR) PMID:20412781
- Lims2: (TS02, RT-PCR) PMID:20412781
- Lin28a (lin-28 homolog A): (TS02, RT-PCR) PMID:23172912; (TS02, RT-PCR) PMID:19022741
- Lmo1: (TS02, RT-PCR) PMID:20412781
- Lmo4: (TS02, RT-PCR) PMID:20412781
- Lpar6: (TS02, RT-PCR) PMID:27869233
- Lpp: (TS02, RT-PCR) PMID:20412781
- Lrp5: (TS02, RT-PCR) PMID:18351675
- Lrp6: (TS02, RT-PCR) PMID:18351675
- Lrrc17: (TS02, RT-PCR) PMID:19539053
- Lsr: (TS02, RT-PCR) PMID:16930510; (TS02, RT-PCR) PMID:20412781
- Mael: (TS02, RT-PCR) PMID:20412781
- Mafg: (TS02, RT-PCR) PMID:20412781
- Mafk: (TS02, RT-PCR) PMID:20412781
- Map2k1 (mitogen-activated protein kinase kinase 1): (TS02, RT-PCR) PMID:15305288
- Map2k2: (TS02, RT-PCR) PMID:15305288
- Map2k3: (TS02, RT-PCR) PMID:17214902
- Map2k4: (TS02, RT-PCR) PMID:17214902
- Map2k5: (TS02, RT-PCR) PMID:15305288
- Map2k6: (TS02, RT-PCR) PMID:17214902
- Map3k3: (TS02, RT-PCR) PMID:17214902
- Mapk1 (mitogen-activated protein kinase 1): (TS02, western) PMID:19298784; (TS02, RT-PCR) PMID:15305288
- Mapk10: (TS02, RT-PCR) PMID:15474087
- Mapk14: (TS02, RT-PCR) PMID:17214902
- Mapk3: (TS02, RT-PCR) PMID:15305288; (TS02, western) PMID:19298784
- Mapk7: (TS02, RT-PCR) PMID:15305288
- Mapk8: (TS02, RT-PCR) PMID:15474087
- Mapk8ip1: (TS02, RT-PCR) PMID:11390367
- Mapk9: (TS02, RT-PCR) PMID:15474087
- Marf1: (TS02, RT-PCR) PMID:23090997; (TS02, western) PMID:23090997
- Mark2: (TS02, RT-PCR) PMID:16123238; (TS02, western) PMID:16123238
- Mastl: (TS02, western) PMID:25246615
- Mat2b: (TS02, RT-PCR) PMID:32046373
- Matr3 (matrin 3): (TS02, RT-PCR) PMID:27869233
- Max: (TS02, RT-PCR) PMID:20412781
- Mbd1: (TS02, RT-PCR) PMID:18784354; (TS02, RT-PCR) PMID:20412781
- Mbd2: (TS02, RT-PCR) PMID:18784354
- Mbd3: (TS02, RT-PCR) PMID:17708683; (TS02, RT-PCR) PMID:18784354
- Mbd4: (TS02, RT-PCR) PMID:18784354
- Mcm7: (TS02, RT-PCR) PMID:37669129
- Mdm2: (TS02, western) PMID:18923161
- Med20: (TS02, RT-PCR); (TS02, RT-PCR) PMID:30571656
- Mef2d: (TS02, RT-PCR) PMID:20412781
- Melk: (TS02, immunohistochemistry) PMID:10417823; (TS02, RT-PCR) PMID:9136115
- Mesp2: (TS02, RT-PCR) PMID:20412781
- Mfn1: (TS02, RT-PCR) PMID:36167966
- Mfn2: (TS02, RT-PCR) PMID:36167966; (TS02, western) PMID:16083859
- Mga: (TS02, RT-PCR) PMID:20412781
- Mier2: (TS02, RT-PCR) PMID:20412781
- Mir125a: (TS02, RT-PCR) PMID:18347971; (TS02, RT-PCR) PMID:18729214
- Mir125b-1: (TS02, RT-PCR) PMID:18347971
- Mir125b-2: (TS02, RT-PCR) PMID:18347971
- Mir135a-1: (TS02, RT-PCR) PMID:22132158
- Mir135a-2: (TS02, RT-PCR) PMID:22132158
- Mir145a: (TS02, RT-PCR) PMID:22203953
- Mir151: (TS02, RT-PCR) PMID:23571754
- Mir16-1: (TS02, RT-PCR) PMID:22203953
- Mir16-2: (TS02, RT-PCR) PMID:22203953
- Mir196b: (TS02, RT-PCR) PMID:22203953
- Mir1a-1 (microRNA 1a-1): (TS02, RT-PCR) PMID:23571754
- Mir1a-2: (TS02, RT-PCR) PMID:23571754
- Mir370: (TS02, RT-PCR) PMID:23399934
- Mkrn1: (TS02, RT-PCR) PMID:20412781
- Mkrn2: (TS02, RT-PCR) PMID:20412781
- Mlh3 (mutL homolog 3): (TS02, RT-PCR) PMID:15282163
- Mllt10: (TS02, RT-PCR) PMID:20412781
- Mllt11: (TS02, RT-PCR) PMID:16964442
- Mnt (max binding protein): (TS02, RT-PCR) PMID:20412781
- Mos: (TS02, RT-PCR) PMID:35104175
- Mpc2: (TS02, RT-PCR) PMID:31406667
- Mpg: (TS02, RT-PCR) PMID:7589805
- Mrpl4: (TS02, RT-PCR) PMID:31406667
- Mrtfa: (TS02, RT-PCR) PMID:20412781
- Ms4a1: (TS02, RT-PCR) PMID:16964442
- Msh3: (TS02, RT-PCR) PMID:16964442
- Msh6 (mutS homolog 6): (TS02, RT-PCR) PMID:20412781
- Msx1 (msh homeobox 1): (TS02, RT-PCR) PMID:20412781
- mt-Nd2: (TS02, RT-PCR) PMID:15895466
- mt-Nd6: (TS02, RT-PCR) PMID:15895466
- Mt1: (TS02, RT-PCR) PMID:2019319
- Mt2: (TS02, RT-PCR) PMID:2019319
- Mta1: (TS02, western) PMID:20720167; (TS02, RT-PCR) PMID:20720167
- Mta2: (TS02, RT-PCR) PMID:20720167; (TS02, RT-PCR) PMID:20412781; 1 more
- Mta3: (TS02, western) PMID:20720167; (TS02, RT-PCR) PMID:20720167; 1 more
- Mterf3: (TS02, RT-PCR) PMID:20412781
- Mtf1: (TS02, RT-PCR) PMID:20412781
- Mtf2: (TS02, RT-PCR) PMID:20412781
- Mtor: (TS02, immunohistochemistry) PMID:24209762; (TS02, western) PMID:33052068; 1 more
- Mxd1: (TS02, RT-PCR) PMID:20412781

Identifier: EMAPA:36042
Parent terms: is a early conceptus
Child terms with annotated genes: second polar body (15); 2-cell stage embryo (650)
